MP:0008566 increased interferon-gamma secretion
Mus musculus, Enrichr library MGI Mammalian Phenotype 2017

Set type: genes associated with a phenotype

Genes (91):
Pip4k2c, Casp12, Sstr4, Nfil3, Ccr5, Ptpn2, Cd274, Clec4d, Mir125a, Pdcd1, Mbp, Lat2, Igha, Birc3, Hif1a, Itgb2, Tcra, Stk4, Stat6, Muc2, Birc2, Ccr6, Vipr2, Tsc22d3, Stk17b,
Vtcn1, Flg, Ccr2, Zbtb7b, Timd2, Trim27, Ccr1, Pecam1, Dmd, Il13, Pdcd1lg2, Tnfsf12, Pparg, Il10, Timd4, Tnfsf10, Slc33a1, Socs2, Dusp10, Lgals1, Tgfb1, Mir21a, Mark2, Klrc1, Tnfsf13,
Ebi3, Ccr4, Stx11, Vsir, Tnf, Mmp13, Rnf128, Il5, Cd276, Clec4n, Cd86, Marco, Il13ra2, Cd247, Il27ra, Cd19, Gnai2, Tslp, Il21r, Gpr15, Ifnb1, Mefv, Nlrp3, Icosl, Mst1r,
Ido1, Ifngr1, Mmp9, Dtx1, Tnfrsf21, B3gnt6, Gadd45b, Pdlim2, Efs, Il10rb, Comt, Lat, E2f1, Nos2, Il6st, Il27
